# cytoplasmic microtubule

Organism: Canis lupus familiaris
Source: Gene Ontology annotations
Aspect: cellular component
Evidence codes: IBA biological aspect of ancestor; IDA direct assay; IEA electronic annotation; ISS sequence or structural similarity

Any microtubule in the cytoplasm of a cell.

Genes annotated directly (8):
- MTUS2 (microtubule associated scaffold protein 2): colocalizes with, IEA
- APC (APC regulator of WNT signaling pathway): colocalizes with, IBA | located in, IEA
- ARHGAP18 (Rho GTPase activating protein 18): part of, IEA
- APC2 (APC regulator of WNT signaling pathway 2): colocalizes with, IBA; IEA | located in, IEA
- BIRC5 (baculoviral IAP repeat containing 5): located in, ISS
- DYNC2LI1 (dynein cytoplasmic 2 light intermediate chain 1): colocalizes with, IDA PMID:12802074
- BICD1 (BICD cargo adaptor 1): colocalizes with, IEA
- CYLD (CYLD lysine 63 deubiquitinase): colocalizes with, IEA

Genes annotated directly: located in, IEA (19):
- SYBU (syntabulin)
- SERP1 (stress associated endoplasmic reticulum protein 1)
- DCXR (dicarbonyl and L-xylulose reductase)
- CLMP (CXADR like membrane protein)
- SRPRB (SRP receptor subunit beta)
- TOGARAM1 (TOG array regulator of axonemal microtubules 1)
- SCTR (secretin receptor)
- TUBA1B (tubulin, alpha 1b)
- FAM161B (FAM161 centrosomal protein B)
- BCL10 (BCL10 immune signaling adaptor)
- CFAP96 (cilia and flagella associated protein 96)
- FHDC1 (FH2 domain containing 1)
- SELENOS (selenoprotein S)
- REEP4 (receptor accessory protein 4)
- ARL3 (ADP ribosylation factor like GTPase 3)
- TUBG2
- SPACA9 (sperm acrosome associated 9)
- TUBG1 (tubulin, gamma 1)
- TMEM214 (transmembrane protein 214)

Genes annotated directly: is active in, IBA (9):
A0A8I3MHE3, LOC102152698, MAPRE1, A0A8I3MRE1, LOC100682736, A0A8I3NPG2, A0A8I3P3I5, MAPRE3, DYNC1H1

Genes annotated directly: is active in, IBA | located in, IEA (12):
CLASP1 MAP10 CIMAP1D REEP2 REEP1 REEP3 GTSE1 TOGARAM2 CLASP2 A0A8I3NI06 GRAMD2B ENKD1

Further genes annotated to more specific terms (49):
RIBC1, SAXO2, MNS1, CCSAP, TEKTIP1, CFAP52, TEKTL1, CFAP276, TEKT3, CIMIP2A, CFAP90, PIERCE1, KIF18A, KIF18B, CFAP53, SAXO1, MISP, KIF9, SPMIP6, EFHB, CFAP20, ENKUR, FAM161A, CFAP77, SPMIP9,
TTC30A, MAP9, DUSP21, TEKT5, NME7, CFAP107, SPMIP11, PIERCE2, CIMIP2C, PACRG, NUMA1, EFHC1, SPMIP8, CEP162, CFAP95, TUBB4B, SPMIP10, EFHC2, RIBC2, SPAG8, CIMIP2B, CFAP161, TEKT1, CFAP210

Identifier: GO:0005881
Parent terms: is a microtubule; part of cytoplasm
Child terms with annotated genes: astral microtubule (8); axonemal microtubule (43); cortical microtubule (1)
